Organism: Mus musculus
Source: Gene Ontology annotations
Aspect: biological process
Evidence codes: IEA electronic annotation; ISO sequence orthology

Genes annotated directly (2):
- Folr1 (folate receptor alpha): involved in, IEA; ISO
- Folr2 (folate receptor beta): involved in, IEA

GO term: cellular response to folic acid
Any process that results in a change in state or activity of a cell (in terms of movement, secretion, enzyme production, gene expression, etc.) as a result of a folic acid stimulus.
Identifier: GO:0071231
Synonyms: response to folate; response to vitamin B9
Parent terms: is a response to folic acid; is a cellular response to vitamin; is a cellular response to nitrogen compound; is a cellular response to oxygen-containing compound
